Organism: Homo sapiens
Source: miEAA, GO Annotations indirect mature

microRNAs (152):
hsa-miR-1-3p, hsa-miR-1180-5p, hsa-miR-1207-5p, hsa-miR-1229-3p, hsa-miR-1231, hsa-miR-124-3p, hsa-miR-1257, hsa-miR-1277-5p, hsa-miR-1290, hsa-miR-1324, hsa-miR-1343-5p, hsa-miR-155-3p, hsa-miR-155-5p, hsa-miR-16-5p, hsa-miR-17-5p, hsa-miR-185-3p, hsa-miR-1908-5p, hsa-miR-190a-3p, hsa-miR-197-3p, hsa-miR-20a-5p, hsa-miR-218-5p, hsa-miR-223-5p, hsa-miR-26b-5p, hsa-miR-3126-5p, hsa-miR-3138,
hsa-miR-3150a-3p, hsa-miR-3151-5p, hsa-miR-3155a, hsa-miR-3155b, hsa-miR-3166, hsa-miR-3167, hsa-miR-3175, hsa-miR-3186-5p, hsa-miR-3191-5p, hsa-miR-320a-3p, hsa-miR-320b, hsa-miR-320c, hsa-miR-320d, hsa-miR-324-5p, hsa-miR-326, hsa-miR-330-5p, hsa-miR-3667-3p, hsa-miR-3668, hsa-miR-3685, hsa-miR-3689d, hsa-miR-3714, hsa-miR-375-3p, hsa-miR-377-3p, hsa-miR-378j, hsa-miR-381-3p,
hsa-miR-423-3p, hsa-miR-4253, hsa-miR-4278, hsa-miR-4283, hsa-miR-4297, hsa-miR-4323, hsa-miR-4429, hsa-miR-4456, hsa-miR-4468, hsa-miR-4487, hsa-miR-4489, hsa-miR-4492, hsa-miR-4498, hsa-miR-4505, hsa-miR-4520-3p, hsa-miR-4632-3p, hsa-miR-4633-3p, hsa-miR-4651, hsa-miR-4667-5p, hsa-miR-4700-5p, hsa-miR-4731-5p, hsa-miR-4732-5p, hsa-miR-4738-5p, hsa-miR-4758-3p, hsa-miR-4761-3p,
hsa-miR-4763-3p, hsa-miR-4767, hsa-miR-4782-5p, hsa-miR-484, hsa-miR-487a-3p, hsa-miR-5001-5p, hsa-miR-500b-3p, hsa-miR-5010-3p, hsa-miR-5011-5p, hsa-miR-516b-5p, hsa-miR-518c-5p, hsa-miR-539-3p, hsa-miR-541-3p, hsa-miR-5581-3p, hsa-miR-5581-5p, hsa-miR-5586-3p, hsa-miR-5586-5p, hsa-miR-5706, hsa-miR-574-5p, hsa-miR-5787, hsa-miR-593-3p, hsa-miR-605-3p, hsa-miR-608, hsa-miR-6132, hsa-miR-6134,
hsa-miR-617, hsa-miR-6500-5p, hsa-miR-654-5p, hsa-miR-663a, hsa-miR-670-3p, hsa-miR-6733-3p, hsa-miR-6751-5p, hsa-miR-6752-5p, hsa-miR-6756-5p, hsa-miR-6763-5p, hsa-miR-6764-3p, hsa-miR-6766-5p, hsa-miR-6769a-5p, hsa-miR-6769b-5p, hsa-miR-6782-5p, hsa-miR-6787-5p, hsa-miR-6789-5p, hsa-miR-6803-5p, hsa-miR-6808-5p, hsa-miR-6820-5p, hsa-miR-6824-3p, hsa-miR-6824-5p, hsa-miR-6825-5p, hsa-miR-6831-5p, hsa-miR-6832-5p,
hsa-miR-6835-5p, hsa-miR-6836-5p, hsa-miR-6839-5p, hsa-miR-6842-5p, hsa-miR-6851-5p, hsa-miR-6862-5p, hsa-miR-6870-5p, hsa-miR-6873-5p, hsa-miR-6874-5p, hsa-miR-6875-5p, hsa-miR-6893-5p, hsa-miR-7110-5p, hsa-miR-7114-3p, hsa-miR-762, hsa-miR-7845-5p, hsa-miR-7847-3p, hsa-miR-7852-3p, hsa-miR-8071, hsa-miR-8089, hsa-miR-876-5p, hsa-miR-877-3p, hsa-miR-9-3p, hsa-miR-92a-2-5p, hsa-miR-92b-3p, hsa-miR-939-5p,
hsa-miR-940, hsa-miR-98-5p

microRNA set: chondroitin sulfate binding (GO:0035374)
